Organism: Homo sapiens
Source: Harmonizome dataset GO Biological Process Annotations 2015
Set type: biological process

Genes (31):
ACAA2, BCL2, RTL10, BAX, CNP, BNIP3, F11R, CAMK2A, EYA2, HEBP2, MTCH2, BNIP3L, ATF2, BAD, BLOC1S2, ALKBH7, TJP2, NAIF1, HTT, MT3, BAK1, RHOT2, BID, RHOT1, BCL2L11,
SLC9A1, TP53, PPIF, PMAIP1, THEM4, BCL2L1

Gene set: regulation of membrane permeability
Any process that modulates the frequency, rate or extent of the passage or uptake of molecules by a membrane. (Gene Ontology, GO_0090559)
Link: http://amigo.geneontology.org/amigo/term/GO:0090559
